# metal resistance: increased (lithium(1+))

Organism: Saccharomyces cerevisiae S288C
Source: Saccharomyces Genome Database phenotype annotations

Genes whose perturbation gives this phenotype (61):
- URE2 (glutathione peroxidase): null, homozygous diploid, lithium chloride (0.4M) PMID:20206679; null, systematic mutation set, lithium chloride (100mM), null mutants harboring growth above 150% at 100 mM LiCl were classified as being highly resistant; s PMID:38142127
- ASF2 (Asf2p): null, systematic mutation set, lithium chloride (100mM), null mutants harboring growth above 150% at 100 mM LiCl were classified as being highly resistant; s PMID:38142127
- GLY1 (threonine aldolase GLY1): null, systematic mutation set, lithium chloride (200mM), null mutants exhibiting growth below 110% at 200 mM LiCl were classified as having a low level of re PMID:38142127
- PTH4 (Pth4p): null, systematic mutation set, lithium chloride (100mM), null mutants exhibiting growth between 110-150% growth at 100 mM LiCl were classified as having a me PMID:38142127
- DCW1 (putative mannan endo-1,6-alpha-mannosidase): null, classical genetics, lithium chloride (25-325mM), null mutant is specifically sensitive to Li+, and not other metals with an EC50 of ~215 mM LiCl comp PMID:38142127; null, systematic mutation set, lithium chloride (200mM), null mutants exhibiting growth below 110% at 200 mM LiCl were classified as having a low level of re PMID:38142127
- PDP3 (Pdp3p): null, systematic mutation set, lithium chloride (100mM), null mutants exhibiting growth between 110-150% growth at 100 mM LiCl were classified as having a me PMID:38142127
- SPP1 (Spp1p): null, systematic mutation set, lithium chloride (100mM), null mutants exhibiting growth between 110-150% growth at 100 mM LiCl were classified as having a me PMID:38142127
- MAP1 (methionine aminopeptidase MAP1): null, systematic mutation set, lithium chloride (100mM), null mutants harboring growth above 150% at 100 mM LiCl were classified as being highly resistant; s PMID:38142127
- PDB1 (pyruvate dehydrogenase (acetyl-transferring) subunit E1 beta): null, systematic mutation set, lithium chloride (200mM), null mutants exhibiting growth below 110% at 200 mM LiCl were classified as having a low level of re PMID:38142127
- HOT1 (Hot1p): null, systematic mutation set, lithium chloride (200mM), null mutants exhibiting growth below 110% at 200 mM LiCl were classified as having a low level of re PMID:38142127
- BCK2 (Bck2p): null, systematic mutation set, lithium chloride (100mM), null mutants harboring growth above 150% at 100 mM LiCl were classified as being highly resistant; s PMID:38142127
- VPS64 (Vps64p): null, systematic mutation set, lithium chloride (200mM), null mutants exhibiting growth below 110% at 200 mM LiCl were classified as having a low level of re PMID:38142127
- PMR1 (Ca(2+)/Mn(2+)-transporting P-type ATPase PMR1): null, homozygous diploid, lithium chloride (0.4M) PMID:20206679
- YPK1 (serine/threonine protein kinase YPK1): null, systematic mutation set, lithium chloride (100mM), null mutants harboring growth above 150% at 100 mM LiCl were classified as being highly resistant; s PMID:38142127
- YJL028W (uncharacterized protein): null, systematic mutation set, lithium chloride (200mM), null mutants exhibiting growth below 110% at 200 mM LiCl were classified as having a low level of re PMID:38142127
- NRG1 (transcriptional regulator NRG1): null, homozygous diploid, lithium chloride (0.4M) PMID:20206679; null, systematic mutation set, lithium chloride (100mM), null mutants harboring growth above 150% at 100 mM LiCl were classified as being highly resistant; s PMID:38142127
- YPK3 (putative protein kinase YPK3): null, classical genetics, lithium chloride (25-325mM), null mutant is specifically sensitive to Li+, and not other metals with an EC50 of ~210 mM LiCl comp PMID:38142127; null, systematic mutation set, lithium chloride (100mM), null mutants exhibiting growth between 110-150% growth at 100 mM LiCl were classified as having a me PMID:38142127
- AIM2 (protein AIM2): null, systematic mutation set, lithium chloride (100mM), null mutants exhibiting growth between 110-150% growth at 100 mM LiCl were classified as having a me PMID:38142127
- PPZ1 (salt homeostasis regulator): null, homozygous diploid, lithium chloride (0.4M) PMID:20206679; null, systematic mutation set, lithium chloride (100mM), null mutants exhibiting growth between 110-150% growth at 100 mM LiCl were classified as having a me PMID:38142127
- NPR1 (serine/threonine protein kinase NPR1): null, systematic mutation set, lithium chloride (100mM), null mutants exhibiting growth between 110-150% growth at 100 mM LiCl were classified as having a me PMID:38142127
- RPS22A (40S ribosomal protein uS8 RPS22A): null, systematic mutation set, lithium chloride (100mM), null mutants harboring growth above 150% at 100 mM LiCl were classified as being highly resistant; s PMID:38142127
- SPT8 (SAGA complex subunit SPT8): null, systematic mutation set, lithium chloride (100mM), null mutants exhibiting growth between 110-150% growth at 100 mM LiCl were classified as having a me PMID:38142127
- SKY1 (serine/threonine protein kinase SKY1): null, systematic mutation set, lithium chloride (100mM), null mutants harboring growth above 150% at 100 mM LiCl were classified as being highly resistant; s PMID:38142127
- BNA2 (dioxygenase BNA2): null, systematic mutation set, lithium chloride (100mM), null mutants harboring growth above 150% at 100 mM LiCl were classified as being highly resistant; s PMID:38142127
- RPP1A (ribosomal protein P1 RPP1A): null, systematic mutation set, lithium chloride (100mM), null mutants exhibiting growth between 110-150% growth at 100 mM LiCl were classified as having a me PMID:38142127
- RHO4 (Rho family GTPase RHO4): null, systematic mutation set, lithium chloride (100mM), null mutants exhibiting growth between 110-150% growth at 100 mM LiCl were classified as having a me PMID:38142127
- NGG1 (histone acetyltransferase NGG1): null, systematic mutation set, lithium chloride (100mM), null mutants exhibiting growth between 110-150% growth at 100 mM LiCl were classified as having a me PMID:38142127
- YPL062W (uncharacterized protein): null, systematic mutation set, lithium chloride (100mM), null mutants harboring growth above 150% at 100 mM LiCl were classified as being highly resistant; s PMID:38142127
- SPT20 (Spt20p): null, classical genetics, lithium chloride (25-325mM), null mutant is specifically sensitive to Li+, and not other metals with an EC50 of ~245 mM LiCl comp PMID:38142127; null, systematic mutation set, lithium chloride (200mM), null mutants exhibiting growth below 110% at 200 mM LiCl were classified as having a low level of re PMID:38142127
- NCA2 (Nca2p): null, classical genetics, lithium chloride (25-325mM), null mutant is specifically sensitive to Li+, and not other metals with an EC50 of ~315 mM LiCl comp PMID:38142127; null, systematic mutation set, lithium chloride (100mM), null mutants harboring growth above 150% at 100 mM LiCl were classified as being highly resistant; s PMID:38142127
- IRC2 (Dubious open reading frame; unlikely to encode a functional protein, based on available experimental and comparative sequence data; partially overlaps ALT2/YDR111C; null mutant displays increased levels of spontaneous Rad52p foci): null, systematic mutation set, lithium chloride (100mM), null mutants exhibiting growth between 110-150% growth at 100 mM LiCl were classified as having a me PMID:38142127
- LEM3 (Lem3p): null, systematic mutation set, lithium chloride (100mM), null mutants harboring growth above 150% at 100 mM LiCl were classified as being highly resistant; s PMID:38142127
- MET7 (tetrahydrofolate synthase): null, systematic mutation set, lithium chloride (100mM), null mutants harboring growth above 150% at 100 mM LiCl were classified as being highly resistant; s PMID:38142127
- ASC1 (40S ribosomal protein RACK1 ASC1): null, systematic mutation set, lithium chloride (100mM), null mutants exhibiting growth between 110-150% growth at 100 mM LiCl were classified as having a me PMID:38142127
- APS3 (Aps3p): null, systematic mutation set, lithium chloride (100mM), null mutants exhibiting growth between 110-150% growth at 100 mM LiCl were classified as having a me PMID:38142127
- YBR085C-A (uncharacterized protein): null, systematic mutation set, lithium chloride (100mM), null mutants harboring growth above 150% at 100 mM LiCl were classified as being highly resistant; s PMID:38142127
- TCM62 (Tcm62p): null, systematic mutation set, lithium chloride (100mM), null mutants exhibiting growth between 110-150% growth at 100 mM LiCl were classified as having a me PMID:38142127
- GCN5 (histone acetyltransferase GCN5): null, classical genetics, lithium chloride (25-325mM), null mutant is specifically sensitive to Li+, and not other metals with an EC50 of ~189 mM LiCl comp PMID:38142127; null, systematic mutation set, lithium chloride (200mM), null mutants exhibiting growth below 110% at 200 mM LiCl were classified as having a low level of re PMID:38142127
- HUR1 (Hur1p): null, homozygous diploid, lithium chloride (0.4M) PMID:20206679; null, systematic mutation set, lithium chloride (100mM), null mutants harboring growth above 150% at 100 mM LiCl were classified as being highly resistant; s PMID:38142127
- GIS4 (Gis4p): null, systematic mutation set, lithium chloride (100mM), null mutants exhibiting growth between 110-150% growth at 100 mM LiCl were classified as having a me PMID:38142127
- SGF73 (deubiquitination module subunit SGF73): null, systematic mutation set, lithium chloride (100mM), null mutants harboring growth above 150% at 100 mM LiCl were classified as being highly resistant; s PMID:38142127
- RCN2 (Rcn2p): null, systematic mutation set, lithium chloride (100mM), null mutants exhibiting growth between 110-150% growth at 100 mM LiCl were classified as having a me PMID:38142127
- YOR376W (uncharacterized protein): null, classical genetics, lithium chloride (25-325mM), null mutant is specifically sensitive to Li+, and not other metals with an EC50 of ~225 mM LiCl comp PMID:38142127; null, systematic mutation set, lithium chloride (100mM), null mutants exhibiting growth between 110-150% growth at 100 mM LiCl were classified as having a me PMID:38142127
- TMA23 (Tma23p): null, systematic mutation set, lithium chloride (100mM), null mutants exhibiting growth between 110-150% growth at 100 mM LiCl were classified as having a me PMID:38142127
- ALD6 (aldehyde dehydrogenase (NADP(+)) ALD6): null, systematic mutation set, lithium chloride (100mM), null mutants exhibiting growth between 110-150% growth at 100 mM LiCl were classified as having a me PMID:38142127
- GIP3 (protein phosphatase regulator GIP3): null, systematic mutation set, lithium chloride (100mM), null mutants harboring growth above 150% at 100 mM LiCl were classified as being highly resistant; s PMID:38142127
- POP2 (CCR4-NOT core DEDD family RNase subunit POP2): null, systematic mutation set, lithium chloride (200mM), null mutants exhibiting growth below 110% at 200 mM LiCl were classified as having a low level of re PMID:38142127
- RPL41B (60S ribosomal protein eL41 RPL41B): null, systematic mutation set, lithium chloride (100mM), null mutants exhibiting growth between 110-150% growth at 100 mM LiCl were classified as having a me PMID:38142127
- SUR2 (sphingosine hydroxylase): null, systematic mutation set, lithium chloride (100mM), null mutants exhibiting growth between 110-150% growth at 100 mM LiCl were classified as having a me PMID:38142127
- YDR199W: null, systematic mutation set, lithium chloride (100mM), null mutants harboring growth above 150% at 100 mM LiCl were classified as being highly resistant; s PMID:38142127
- PSP2 (Psp2p): null, homozygous diploid, lithium chloride (0.4M) PMID:20206679
- YLR374C: null, systematic mutation set, lithium chloride (100mM), null mutants exhibiting growth between 110-150% growth at 100 mM LiCl were classified as having a me PMID:38142127
- STP3 (Stp3p): null, systematic mutation set, lithium chloride (100mM), null mutants exhibiting growth between 110-150% growth at 100 mM LiCl were classified as having a me PMID:38142127
- GZF3 (Gzf3p): null, systematic mutation set, lithium chloride (200mM), null mutants exhibiting growth below 110% at 200 mM LiCl were classified as having a low level of re PMID:38142127
- YEL045C: null, systematic mutation set, lithium chloride (100mM), null mutants harboring growth above 150% at 100 mM LiCl were classified as being highly resistant; s PMID:38142127
- GDH1 (glutamate dehydrogenase (NADP(+)) GDH1): null, systematic mutation set, lithium chloride (100mM), null mutants harboring growth above 150% at 100 mM LiCl were classified as being highly resistant; s PMID:38142127
- GRS1 (glycine--tRNA ligase): null, systematic mutation set, lithium chloride (100mM), null mutants harboring growth above 150% at 100 mM LiCl were classified as being highly resistant; s PMID:38142127
- IBD2 (Ibd2p): null, systematic mutation set, lithium chloride (100mM), null mutants harboring growth above 150% at 100 mM LiCl were classified as being highly resistant; s PMID:38142127
- VPS45 (Vps45p): null, systematic mutation set, lithium chloride (100mM), null mutants harboring growth above 150% at 100 mM LiCl were classified as being highly resistant; s PMID:38142127
- ASG1 (Asg1p): null, systematic mutation set, lithium chloride (100mM), null mutants harboring growth above 150% at 100 mM LiCl were classified as being highly resistant; s PMID:38142127
- YCL001W-B (uncharacterized protein): null, systematic mutation set, lithium chloride (100mM), null mutants exhibiting growth between 110-150% growth at 100 mM LiCl were classified as having a me PMID:38142127

Parent terms: is a metal resistance: increased
